# ubiquitin-dependent SMAD protein catabolic process (GO:0030579)

Organism: Homo sapiens
Source: miEAA, GO Annotations indirect mature

microRNAs (91):
- hsa-miR-6876-5p
- hsa-miR-15b-5p
- hsa-miR-4635
- hsa-miR-4756-5p
- hsa-miR-6716-5p
- hsa-miR-101-3p
- hsa-miR-5002-3p
- hsa-miR-16-5p
- hsa-miR-3616-3p
- hsa-miR-144-3p
- hsa-miR-17-5p
- hsa-miR-6790-3p
- hsa-miR-6883-5p
- hsa-miR-4454
- hsa-miR-6133
- hsa-miR-19b-3p
- hsa-miR-526b-5p
- hsa-miR-4659b-3p
- hsa-miR-548aw
- hsa-miR-153-5p
- hsa-miR-4510
- hsa-miR-509-3-5p
- hsa-miR-484
- hsa-miR-548f-5p
- hsa-miR-130a-5p
- hsa-miR-4712-3p
- hsa-miR-1911-3p
- hsa-miR-2392
- hsa-miR-4739
- hsa-miR-665
- hsa-miR-4495
- hsa-miR-764
- hsa-miR-6130
- hsa-miR-6785-5p
- hsa-miR-6821-3p
- hsa-miR-4418
- hsa-miR-124-3p
- hsa-miR-4659a-3p
- hsa-miR-424-5p
- hsa-miR-548g-5p
- hsa-miR-509-5p
- hsa-miR-3662
- hsa-miR-548aj-5p
- hsa-miR-1234-3p
- hsa-miR-6127
- hsa-miR-203a-3p
- hsa-miR-431-5p
- hsa-miR-19a-3p
- hsa-miR-6873-5p
- hsa-miR-497-5p
- hsa-miR-98-5p
- hsa-miR-6875-3p
- hsa-miR-548x-5p
- hsa-miR-378a-5p
- hsa-miR-23c
- hsa-miR-1224-3p
- hsa-miR-31-5p
- hsa-miR-125a-3p
- hsa-miR-7107-5p
- hsa-miR-4533
- hsa-miR-6129
- hsa-miR-122-5p
- hsa-miR-1468-3p
- hsa-miR-140-5p
- hsa-miR-4476
- hsa-miR-6807-5p
- hsa-miR-17-3p
- hsa-miR-1178-3p
- hsa-miR-149-3p
- hsa-miR-21-5p
- hsa-miR-3934-5p
- hsa-miR-511-5p
- hsa-miR-624-5p
- hsa-miR-186-5p
- hsa-miR-4728-5p
- hsa-miR-545-5p
- hsa-miR-3667-5p
- hsa-miR-1321
- hsa-miR-23b-3p
- hsa-miR-382-5p
- hsa-miR-26b-5p
- hsa-miR-186-3p
- hsa-miR-195-5p
- hsa-miR-6753-5p
- hsa-miR-630
- hsa-miR-23a-3p
- hsa-miR-15a-5p
- hsa-miR-93-3p
- hsa-miR-30a-5p
- hsa-miR-6872-3p
- hsa-miR-4670-3p
